Organism: Candida tropicalis MYA-3404
Source: Gene Ontology annotations
Aspect: molecular function
Evidence codes: IEA electronic annotation

Genes annotated directly: enables, IEA (15):
CTRG_01894 BNI1 BNR1 PFY1 SLA2 ABP1 CTRG_00965 WAL1 CTRG_00235 PAN1 ARP3 SRV2 VRP1 SAC6 ARC40

Further genes annotated to more specific terms (2):
- MYO2 (myosin 2)
- MYO5 (myosin 5)

GO term: actin binding
Binding to monomeric or multimeric forms of actin, including actin filaments.
Identifier: GO:0003779
Parent terms: is a cytoskeletal protein binding
Child terms with annotated genes: actin filament binding (3)
